glycogen storage disease vi
Homo sapiens, Harmonizome dataset DISEASES Text-mining Gene-Disease Association Evidence Scores

A glycogen storage disease characterized by enlargement of the liver, moderately low blood sugar, elevated levels of acetone and other ketone bodies in the blood and moderate growth retardation. (Human Disease Ontology, DOID_2754)

Set type: disease
Association: gene-disease associations from automated text-mining of biomedical literature
Measurement: association by text-mining

Genes (7):
- PYGL (glycogen phosphorylase L)
- PYGM (glycogen phosphorylase, muscle associated)
- PYGB (glycogen phosphorylase B)
- MYH7 (myosin heavy chain 7)
- MYH6 (myosin heavy chain 6)
- CHGA (chromogranin A)
- FOS (Fos proto-oncogene, AP-1 transcription factor subunit)
